# YKE2

Organism: Saccharomyces cerevisiae
Source: Enrichr library PPI Hub Proteins
Set type: proteins that physically interact with the named protein or belong to its complex
Resource: http://amp.pharm.mssm.edu/X2K

Genes (157):
CDC21, MRPS28, HHF1, MDS3, REI1, VPS74, KIN2, RNR2, TCP1, UFD2, SNT1, MYO1, RPL27B, SSE1, SFI1, CHZ1, PIL1, TKL1, RPA2, CAB3, STU2, ZRT1, SKI3, YPT53, FYV8,
MIH1, FUN19, NIP7, PMT2, NOC3, PFK26, COS8, GAS3, SUE1, IML1, SHP1, BRE4, SLX5, RPB5, GIM5, ENP2, MAK5, VID28, TDH3, SWR1, GRS2, STH1, HAL5, TUB3, UTP20,
MRPS5, SSA1, KCS1, HAP3, POP4, SMC1, NDC80, PDX1, TSC11, PRM1, IDP3, AIM36, RPC34, ATF1, DDP1, PAC10, MET5, DCP2, DIA3, ESP1, NNF1, INP53, RRP4, USO1, RSC4,
FAR3, SSA2, SPO22, TOR1, TCB3, CDC73, MET10, SSB1, PST1, PRP19, SFB2, YAT1, MET6, NUT1, GLO1, SEN1, NSP1, OCT1, BOI1, RSM22, GUS1, PEP3, MSH1, PUS7, BBC1,
TIM11, DPL1, AVO1, AAP1, MEC3, CCT2, DIA2, MRE11, CCZ1, FAT1, LAM1, GTO1, RPT5, GIM4, YTA7, YTA6, PCI8, SOH1, CYR1, NIP100, ECM4, TUB1, CWH41, ADH7, DHR2,
TAZ1, MTR4, AME1, GIS2, EMC2, PRE10, CHS3, DGR2, GIM3, ACT1, PRS5, RRP40, LTE1, ECM22, SWA2, BUD27, DCP1, TEF1, HER1, GCD7, TES1, PDS5, ALY2, RPT3, ROM2,
PFD1, RPF1, SER33, OSH3, RIB1, ACC1, MCM4
